Organism: Macaca mulatta
Source: Gene Ontology annotations
Aspect: biological process
Evidence codes: IEA electronic annotation; ISS sequence or structural similarity

Genes annotated directly (1):
- CD4 (CD4 molecule): involved in, IEA; ISS PMID:9551897

Further genes annotated to more specific terms (22):
- AIRE (autoimmune regulator)
- IL6 (interleukin 6)
- CCR7 (C-C motif chemokine receptor 7)
- GLI3 (GLI family zinc finger 3)
- TBX21 (T-box transcription factor 21)
- RHOA (ras homolog family member A)
- CD3G (CD3 gamma subunit of T-cell receptor complex)
- MTOR (mechanistic target of rapamycin kinase)
- SPN (sialophorin)
- JAG2 (jagged canonical Notch ligand 2)
- SLAMF6 (SLAM family member 6)
- CD3E (CD3 epsilon subunit of T-cell receptor complex)
- SHH (sonic hedgehog signaling molecule)
- LOC106996466
- BATF (basic leucine zipper ATF-like transcription factor)
- IRF4 (interferon regulatory factor 4)
- BTNL8 (butyrophilin like 8)
- ZAP70
- CD3D (CD3 delta subunit of T-cell receptor complex)
- A0A1D5QFT2
- THEMIS
- TOX

GO term: T cell selection
The process in which T cells that express T cell receptors that are restricted by self MHC protein complexes and tolerant to self antigens are selected for further maturation.
Identifier: GO:0045058
Synonyms: T lymphocyte selection; T-cell selection; T-lymphocyte selection
Parent terms: is a immune system process; part of T cell differentiation
Child terms with annotated genes: beta selection (1); positive T cell selection (14); negative T cell selection (5); thymic T cell selection (9); extrathymic T cell selection (3)
